FES (FES proto-oncogene, tyrosine kinase)
Homo sapiens, KEA3, STRING library

Content: functional partners from STRING

Associated proteins (1552):
A1BG-AS1, AACS, ABAT, ABCB10, ABCB7, ABCE1, ABCG1, ABCG4, ABI1, ABI2, ABI3, ABL1, ABTB1, ACADS, ACO1, ACO2, ACOT1, ACOT2, ACOT4, ACOT6, ACP4, ACP5, ACRBP, ACSL1, ACSL5,
ACSS2, ADAM8, AGPS, AGRN, AGTR1, AIF1, AKT1, AKTIP, ALAS2, ALB, ALDH3A2, ALG1, ALG11, ALG1L1P, ALG1L2, ALG2, ALOX5AP, AMH, AMPH, ANGPT1, ANGPT2, ANKHD1, ANKRD17, ANKRD54, AOX1,
APBB1IP, APC, APC2, APOBR, APOE, APP, AR, ARAP1, ARF1, ARF3, ARF4, ARF5, ARF6, ARHGAP1, ARHGAP27, ARHGAP30, ARHGAP4, ARHGAP9, ARHGDIB, ARHGEF12, ARHGEF6, ARL1, ARL10, ARL11, ARL13B,
ARL14, ARL15, ARL16, ARL17A, ARL17B, ARL3, ARL4A, ARL4C, ARL4D, ARL5A, ARL5B, ARL5C, ARL6, ARL8A, ARL8B, ARL9, ARPP21, ARRB2, ARRDC2, ARRDC5, ASB2, ASL, ATAD2B, ATP11A, ATP1A1,
ATP5F1A, ATP5MF, ATP6AP2, ATP7A, ATP7B, ATP8B4, ATR, ATXN2, ATXN2L, AUTS2, AXIN1, AXIN2, AZI2, B2M, BAAT, BAG1, BAIAP2, BAIAP2L2, BAZ2A, BCAR1, BCKDHB, BCL2A1, BCL3, BCR, BCS1L,
BDNF, BIN1, BIN2, BIN3, BIRC6, BLK, BMP10, BMP15, BMP2, BMP3, BMP4, BMP5, BMP6, BMP7, BMP8A, BMP8B, BMX, BOLA1, BOLA2, BOLA2B, BOLA3, BPTF, BRD2, BRD3, BRD4,
BRDT, BTK, BTRC, BUB1B-PAK6, C1QA, C1QB, C1QC, C1S, C3AR1, CA2, CAPN3, CAPNS1, CARD10, CARD11, CARD14, CARD16, CARD9, CASK, CASKIN2, CASP1, CASP3, CASP8, CAT, CATSPERZ, CAVIN2,
CAVIN3, CBL, CBLB, CBLC, CCL4, CCNH, CCR1, CCR2, CCR5, CCS, CD180, CD244, CD247, CD300A, CD300C, CD300LB, CD300LF, CD3D, CD3E, CD3G, CD4, CD40, CD40LG, CD53, CD74,
CD79B, CD81, CD84, CD86, CD93, CDC34, CDC42, CDK15, CDK16, CDK17, CDK18, CEACAM4, CEBPA, CEBPE, CENPV, CEP97, CERS1, CFL1, CFL2, CFP, CHAT, CHD1, CHEK1, CHIA, CHKA,
CHKB, CIAO1, CIAO2A, CIAO2B, CIAO3, CIAPIN1, CISD1, CISD2, CISD3, CITED2, CLEC10A, CLEC11A, CLEC12A, CLEC12B, CLEC2B, CLEC3A, CLEC5A, CLIP4, CNTRL, COASY, CORO1A, COX10, CPLANE2, CPOX, CPSF1,
CREB1, CRK, CRKL, CRMP1, CRYAB, CRYZ, CS, CSF1R, CSF2, CSF2RB, CSF3R, CSK, CSNK2B, CST7, CTDSP1, CTNNB1, CTNND1, CTSC, CTSG, CTSS, CTSZ, CTTN, CYBA, CYBB, CYBRD1,
CYC1, CYCS, CYFIP1, CYFIP2, CYTH1, CYTH4, CYTIP, DAXX, DBT, DCXR, DDC, DDX11, DECR1, DERL1, DERL2, DERL3, DES, DGUOK, DHODH, DHRS7B, DIABLO, DIRAS1, DIRAS2, DIRAS3, DLD,
DLG1, DLG2, DLG3, DLG4, DLG5, DMC1, DNA2, DNAAF1, DNAAF11, DNAJC19, DNAJC27, DNAJC6, DNAL1, DOCK2, DOK1, DOK2, DOK3, DOK4, DOK5, DOK6, DOK7, DPH3, DPYD, DPYSL2, DPYSL3,
DPYSL4, DPYSL5, DRC3, DSP, DSTN, DUSP1, DUSP19, DUSP2, DUSP22, DUSP28, DVL1, DVL2, DVL3, DYRK1A, DYSF, E2F1, E2F2, E2F3, E2F4, E2F5, E2F6, E4F1, EEFSEC, EFNA1, EFNA2,
EFNA3, EFNA4, EFNA5, EFNB1, EFNB2, EFNB3, EFS, EGF, EGFLAM, EGFR, EGR1, EHBP1L1, ELF3, ELF4, ELP3, ELP4, ELP5, ELP6, EPHX2, EPO, EPRS1, EPS15, EPS15L1, ERAS, ERCC2,
ERLEC1, ESR2, ESS2, ETFDH, ETFRF1, ETNK1, ETNK2, ETS1, EXOG, EYS, EZR, F12, F13A1, F2, FADD, FAM174C, FAM53B, FARP2, FBRS, FBXW11, FCER1A, FCER1G, FCGR2B, FCGR3A, FCHO1,
FCHO2, FCHSD1, FDX1, FDX2, FDXR, FECH, FEN1, FERMT3, FEZF1, FEZF2, FGD3, FGF13, FGF2, FGL2, FGR, FH, FKBP10, FKBP11, FKBP14, FKBP15, FKBP1A, FKBP1B, FKBP1C, FKBP2, FKBP3,
FKBP4, FKBP5, FKBP6, FKBP7, FKBP8, FKBP9, FLII, FLT3, FMN1, FMN2, FMNL1, FN1, FNBP1, FNBP1L, FOLR2, FOS, FOSL2, FOXO1, FOXO4, FPR1, FRAT1, FRAT2, FRK, FRMPD2, FRS2,
FRS3, FRZB, FTH1, FTO, FUCA1, FURIN, FUT7, FXN, FYB1, FYN, FZD5, FZD8, GAB1, GAK, GALK1, GAPDH, GAS7, GATA1, GATA2, GATA3, GATA4, GATA5, GATA6, GATD3, GDF1,
GDF10, GDF11, GDF15, GDF2, GDF3, GDF5, GDF6, GDF7, GDF9, GEM, GET4, GFAP, GFER, GFM2, GFRAL, GIMAP5, GIMAP6, GIMAP8, GLIS3, GLRX, GLRX2, GLRX3, GLRX5, GLUL, GMIP,
GNA15, GNAI2, GNL1, GNPAT, GNRH1, GNRHR, GOPC, GP9, GPC2, GPC4, GPC6, GPN2, GPR84, GPR85, GPSM3, GPX1, GRAP, GRAP2, GRAPL, GRB14, GRB2, GRID2IP, GRIP1, GRIP2, GRK6,
GRPEL1, GSR, GSTA1, GSTA2, GSTA3, GSTA5, GSTK1, GTF2H1, GTF2H2, GTF2H4, GUK1, GYPA, GYS1, GYS2, H1-5, H3-7, H4C1, H4C11, H4C12, H4C13, H4C14, H4C15, H4C16, H4C2, H4C3,
H4C4, H4C5, H4C6, H4C7, H4C8, H4C9, HACE1, HAMP, HAO1, HAO2, HBB, HCK, HCLS1, HCST, HDC, HDDC3, HECW1, HELQ, HELZ, HELZ2, HEPH, HFE, HGD, HGF, HGS,
HHEX, HK1, HK3, HLA-A, HLA-B, HLA-C, HLA-DRB1, HLA-E, HLA-F, HLA-G, HMBS, HMCN1, HMCN2, HMGCR, HMOX1, HP, HPGDS, HPR, HPX, HRAS, HSCB, HSD17B8, HSF1, HSH2D, HSP90AA1,
HSP90AB1, HSP90B1, HSPA4, HSPA6, HSPA9, HSPB1, HSPB2, HSPBP1, HSPD1, HSPG2, HTT, HUNK, IBA57, ICAM1, IGDCC3, IGF1, IGF2, IGHV3-11, IGHV3-15, IGHV3-43D, IGHV4-38-2, IGLL5, IKBKG, IKZF1, IL10RA,
IL16, IL1B, IL2RG, IL3, IL3RA, IL4, IL4R, ILKAP, IMMT, INF2, INHA, INHBA, INHBB, INHBC, INHBE, INPP5B, INPP5D, INPP5E, INPP5J, INPP5K, INPPL1, INS, INS-IGF2, INSIG1, INSIG2,
IREB2, IRF8, IRS1, IRS2, IRS4, ISCA1, ISCA2, ISCU, ITGAM, ITGB1, ITGB2, ITGB3, ITGB7, ITK, ITPA, ITPKB, ITSN1, ITSN2, JAK1, JAK2, JAK3, JUP, KAT2A, KDM6A, KDM6B,
KDR, KIAA1549, KIAA1614, KIF13A, KIF13B, KIF16B, KIF20A, KIF24, KIF2A, KIF2B, KIF2C, KIF3A, KIF3B, KIFAP3, KIFC1, KIT, KITLG, KLB, KLF2, KLF8, KRAS, KTI12, LAP3, LAPTM5, LAT2,
LCK, LCP1, LCP2, LEFTY1, LEFTY2, LGALS9, LGR5, LHFPL5, LIAS, LILRA1, LILRB2, LILRB3, LIMK1, LINGO3, LIPT1, LLGL1, LLGL2, LMBRD1, LMO2, LNX1, LNX2, LOC102724560, LONRF2, LPXN, LRCH2,
LRCH4, LRG1, LRGUK, LRIT1, LRIT3, LRRC23, LRRC32, LRRC43, LRRC46, LRRC49, LRRC4C, LRRC56, LRRC61, LRRC70, LRRC9, LRRCC1, LRRIQ1, LRRIQ3, LRRK2, LSP1, LTB4R2, LY86, LY9, LYL1, LYN,
LYRM1, LYRM2, LYRM4, LYRM7, LYRM9, LYVE1, MAEA, MAGI3, MALT1, MAOA, MAOB, MAP2K1, MAP2K2, MAP2K5, MAP3K15, MAP3K5, MAP3K6, MAPK1, MAPK11, MAPK12, MAPK13, MAPK14, MAPK15, MAPK3, MAPK4,
MAPK6, MAPK7, MARCO, MAS1, MATK, MB, MCEE, MCEMP1, MCM5, ME3, MEF2B, MEF2C, MELK, MET, MFNG, MFSD1, MFSD8, MGAM, MGMT, MIB1, MIB2, MICAL1, MIPEP, MLIP, MMS19,
MNDA, MOCS1, MOCS3, MPDZ, MPEG1, MPO, MPP1, MPP7, MRAS, MRO, MRPL16, MRPL36, MS4A14, MS4A4A, MSTN, MSX1, MT-CO1, MT-CO2, MT-CO3, MT-CYB, MT-ND1, MT-ND2, MT-ND3, MT-ND4, MT-ND4L,
MT-ND6, MTARC1, MTOR, MTR, MYB, MYBPH, MYC, MYCBP2, MYCN, MYD88, MYO1F, MYO1G, MYO9A, MYO9B, MYSM1, NAIP, NAPG, NARS1, NCF2, NCF4, NCK1, NCK2, NCKAP1, NCKAP1L, NDC1,
NDOR1, NDUFA1, NDUFA12, NDUFA13, NDUFA2, NDUFA5, NDUFA9, NDUFAB1, NDUFAF2, NDUFAF3, NDUFB8, NDUFS1, NDUFS2, NDUFS3, NDUFS4, NDUFS6, NDUFS7, NDUFS8, NDUFV1, NDUFV2, NEFH, NEFL, NEFM, NEK6, NEK7,
NFAM1, NFIA, NFIB, NFIC, NFKB1, NFKBIA, NFKBIE, NFS1, NFU1, NGF, NHERF1, NHERF2, NHERF4, NIFK, NIM1K, NKG7, NKRF, NME8, NNT, NOC2L, NOD2, NODAL, NOS1, NOSTRIN, NOTCH1,
NOX1, NPAS3, NR1H2, NR3C1, NRAS, NRP1, NRROS, NSF, NTF3, NTF4, NUBP1, NUBP2, NUBPL, NUMB, NUMBL, NXT2, OCRL, ODC1, OGDH, OPRL1, OS9, OSCAR, OSM, OXER1, P2RX1,
PACSIN1, PACSIN2, PACSIN3, PAG1, PAK1, PAK2, PAK3, PAK4, PAK5, PALS1, PAM16, PAPLN, PAQR7, PARD3, PARD3B, PARD6A, PARD6B, PARD6G, PARK7, PARVG, PASK, PATJ, PATZ1, PBDC1, PDGFB,
PDGFRB, PDK2, PDP1, PDP2, PDPK1, PDSS1, PDZD11, PDZD2, PDZD7, PDZK1, PEAR1, PECAM1, PERP, PES1, PEX16, PFN1, PFN2, PFN4, PHEX, PHLPP2, PI3, PIDD1, PIF1, PIGA, PIGP,
PIK3C2A, PIK3CA, PIK3CB, PIK3CD, PIK3CG, PIK3R1, PIK3R5, PIK3R6, PIM1, PIM2, PIM3, PISD, PKLR, PKM, PKMYT1, PKP3, PLCB1, PLCB2, PLCB3, PLCB4, PLCD1, PLCD3, PLCD4, PLCE1, PLCG1,
PLCG2, PLCH1, PLCH2, PLCL1, PLCL2, PLCZ1, PLD2, PLD4, PLEC, PLEK, PLEKHO2, PLS1, PLXNA1, PLXNA2, PLXNA3, PLXNA4, PLXNB1, PLXNB2, PLXNB3, PLXNC1, PLXND1, PMPCA, PMS1, PNPO, POLG2,
POLR3C, POLR3F, PP2D1, PPAT, PPEF1, PPEF2, PPIA, PPID, PPM1A, PPM1B, PPM1D, PPM1E, PPM1F, PPM1G, PPM1K, PPM1L, PPM1N, PPP1CA, PPP1CB, PPP1CC, PPP1R12C, PPP1R16B, PPP1R7, PPP2CA, PPP2CB,
PPP2R5A, PPP2R5B, PPP2R5C, PPP2R5D, PPP2R5E, PPP3CA, PPP3CB, PPP3CC, PPP4C, PPP5C, PPP5D1P, PPP6C, PPTC7, PRAM1, PRDM10, PRKAA1, PRKAA2, PRKDC, PRODH, PRPF40B, PRUNE1, PRUNE2, PSCA, PSEN1, PSTPIP1,
PSTPIP2, PTEN, PTGES3, PTGS1, PTK2, PTK2B, PTPN1, PTPN11, PTPN12, PTPN13, PTPN14, PTPN18, PTPN2, PTPN20, PTPN21, PTPN22, PTPN23, PTPN3, PTPN4, PTPN5, PTPN6, PTPN7, PTPN9, PTPRA, PTPRB,
PTPRC, PTPRD, PTPRE, PTPRF, PTPRG, PTPRH, PTPRJ, PTPRK, PTPRM, PTPRN, PTPRN2, PTPRO, PTPRQ, PTPRR, PTPRS, PTPRT, PTPRU, PTPRZ1, PTS, RAB11A, RAB11B, RAB12, RAB14, RAB25, RAB2A,
RAB2B, RAB39A, RAB39B, RAB42, RAB44, RAB4A, RAB4B, RAB7B, RABGEF1, RABL2A, RABL2B, RAC1, RAC2, RAC3, RAD51, RAD51B, RAD51C, RAD51D, RALA, RALB, RALGPS1, RALGPS2, RAP1A, RAP1B, RAP2A,
RAP2B, RAP2C, RAPGEF1, RAPH1, RASA1, RASA3, RASAL3, RASD1, RASD2, RASGEF1B, RASGRF1, RASGRF2, RASGRP1, RASGRP2, RASGRP3, RASGRP4, RASL10A, RASL10B, RASL11A, RASL11B, RASL12, RBPJL, REM1, REM2, RERG,
RERGL, RESP18, REXO1, RGS1, RGS10, RGS11, RGS12, RGS13, RGS14, RGS16, RGS17, RGS18, RGS19, RGS2, RGS20, RGS21, RGS3, RGS4, RGS5, RGS6, RGS7, RGS8, RGS9, RHBDL3, RHEB,
RHEBL1, RHOA, RHOB, RHOBTB1, RHOBTB2, RHOBTB3, RHOC, RHOD, RHOF, RHOG, RHOH, RHOJ, RHOQ, RHOT1, RHOT2, RHOU, RHOV, RIF1, RIN3, RIPK3, RIPK4, RIT1, RIT2, RNASE2, RNASE6,
RND1, RND2, RND3, RNF19A, RNF2, RNF20, ROBO1, RPA2, RPA4, RPL10, RPL10L, RPS12, RPS6, RPS6KB1, RRAD, RRAS, RRAS2, RRM2B, RTCA, RTEL1, RTP3, RXFP2, RXRA, S100A12, S100A8,
S100A9, S1PR4, SAMD5, SAMSN1, SASH1, SASH3, SCARF1, SCARF2, SCN10A, SCN11A, SCO2, SDHA, SDHAF1, SDHB, SDHC, SDHD, SDR39U1, SDR9C7, SDS, SELL, SELP, SELPLG, SEMA3A, SEMA4A, SEMA6C,
SERPINB3, SFN, SGK3, SH2B1, SH2B2, SH2D1A, SH2D1B, SH3BP1, SH3BP2, SHANK1, SHANK2, SHC1, SHC2, SHC3, SHC4, SIGLEC1, SIGLEC5, SIGLEC7, SIGLEC9, SIL1, SIPA1, SKP1, SLA, SLA2, SLC11A1,
SLC11A2, SLC15A3, SLC19A1, SLC1A2, SLC25A28, SLC25A34, SLC25A37, SLC25A4, SLC25A5, SLC27A2, SLC27A3, SLC27A5, SLC27A6, SLC2A1, SLC2A9, SLC31A1, SLC31A2, SLC37A1, SLC38A5, SLC40A1, SLC5A3, SLC5A5, SLIT1, SLMAP, SMG1,
SNRNP40, SOCS1, SOD1, SOD2, SOS1, SOS2, SPAG17, SPI1, SPMAP2, SPNS3, SPRTN, SQOR, SRC, SREBF1, SREBF2, SRGAP1, SRGAP2, SRGAP2B, SRGAP2C, SRGAP3, SRGN, SRR, SRSF1, SSH3, SSR4,
STAB1, STAP1, STARD13, STAT1, STAT3, STAT4, STAT5A, STAT5B, STAT6, STK11, STK40, STN1, STX11, STXBP5, STXBP5L, STXBP6, SUCLA2, SUCLG1, SUCLG2, SUMF1, SUOX, SURF1, SYK, SYNJ1, SYNJ2,
SYNJ2BP, SYNRG, TAB1, TAF7, TAF7L, TAGAP, TAMALIN, TAS1R3, TBC1D10C, TBC1D7, TBKBP1, TCEA1, TCIRG1, TEC, TEK, TESC, TFAM, TFEC, TFRC, TGFB1, TGFB2, TGFB3, THEMIS, THEMIS2, THRA,
THRB, TIE1, TIFAB, TIMM10, TIMM21, TIMM8A, TIMM9, TLR1, TLR2, TLR4, TLR6, TLR7, TLR8, TLR9, TMEM47, TMEM79, TMF1, TMTC2, TNF, TNFRSF11A, TNFRSF4, TNK1, TNK2, TNS1, TNS2,
TNS3, TONSL, TOP2A, TP53, TP53RK, TP63, TPI1, TPO, TPSAB1, TRAF1, TRAF3, TRAF3IP3, TRAF7, TRAP1, TRIB1, TRIB2, TRIB3, TRIL, TRIM23, TRIM28, TRIM31, TRIP10, TRIR, TRMT5, TRMU,
TRPS1, TRRAP, TSLIG1, TSLIG2, TSPAN32, TSPO, TSSK1B, TSSK2, TSSK3, TSSK4, TSSK6, TST, TTBK1, TTBK2, TTN, TTR, TWNK, TXK, TXN, TXNRD2, TYK2, TYROBP, TYW1, TYW2, TYW3,
UAP1, UAP1L1, UBA7, UBASH3A, UBE2A, UBE2B, UBE2C, UBE2D1, UBE2D2, UBE2D3, UBE2D4, UBE2E1, UBE2E2, UBE2E3, UBE2G1, UBE2I, UBE2J1, UBE2K, UBE2L3, UBE2L6, UBE2N, UBE2O, UBE2R2, UBE2S, UBE2T,
UBE2U, UBE2W, UBE2Z, UBR5, UGP2, UHMK1, UNC93B1, UQCR11, UQCRFS1, USH1C, USP32, VASP, VAV1, VAV2, VAV3, VCL, VCP, VDAC1, VEGFA, VPREB1, VPS35, VRK1, VRK2, VRK3, WAS,
WASL, WDFY2, WDFY4, WDR64, WDTC1, WEE1, WEE2, WFDC1, WHRN, WNT1, WRN, XDH, XRCC3, XYLT2, YES1, YME1L1, YWHAB, YWHAE, YWHAG, YWHAH, YWHAQ, YWHAZ, ZAP70, ZFYVE1, ZFYVE19,
ZGLP1, ZNF622
